# mitochondrial DNA depletion syndrome 11

Organism: Rattus norvegicus
Source: Rat Genome Database disease ontology annotations
Evidence codes: ISO sequence orthology

A mitochondrial DNA depletion syndrome that is characterized by onset in childhood or adulthood of progressive external ophthalmoplegia (PEO), muscle weakness and atrophy, exercise intolerance, and respiratory insufficiency due to muscle weakness, and has material basis in autosomal recessive inheritance of homozygous mutation in the mitochondrial genome maintenance exonuclease 1 gene on chromosome 20p11.

Genes annotated directly (1):
- Mgme1 (mitochondrial genome maintenance exonuclease 1): ISO from OMIM; ISO from ClinVar PMID:23313956

Identifier: DOID:0080129
Synonyms: MGME1-related condition; MTDPS11; progressive external ophthalmoplegia-myopathy-emaciation syndrome
Parent terms: is a autosomal recessive disease; is a mitochondrial DNA depletion syndrome; is a ophthalmoplegia; is a mitochondrial myopathy
